GO term: synapse organization
Species: Mus musculus
Database: Gene Ontology annotations
Description: A process that is carried out at the cellular level which results in the assembly, arrangement of constituent parts, or disassembly of a synapse, the junction between a neuron and a target (neuron, muscle, or secretory cell).
Identifier: GO:0050808
Synonyms: synapse organisation
Parent terms: is a cell junction organization
Child terms with annotated genes: synapse assembly (127); neuromuscular junction development (63); establishment of synaptic specificity at neuromuscular junction (3); synapse maturation (22); neurotransmitter-gated ion channel clustering (19); presynaptic membrane organization (10); synapse pruning (10); presynapse organization (34); postsynapse organization (158); maintenance of synapse structure (59); synaptic membrane adhesion (41); modification of synaptic structure (24); multiple spine synapse organization (1); presynaptic active zone organization (12)
Aspect: biological process
Further genes annotated only to more specific terms: 360
Evidence codes: IBA biological aspect of ancestor; IDA direct assay; IEA electronic annotation; IEP expression pattern; IGI genetic interaction; IMP mutant phenotype; ISO sequence orthology; ISS sequence or structural similarity

Genes annotated directly (65):
- Adgrl2 (adhesion G protein-coupled receptor L2): involved in, IDA (occurs in glutamatergic synapse; occurs in hippocampal formation) PMID:28972101; IMP (occurs in glutamatergic synapse; occurs in hippocampal formation) PMID:28972101
- Adgrl3 (adhesion G protein-coupled receptor L3): involved in, IDA (occurs in glutamatergic synapse; occurs in neocortex) PMID:24739570; IMP (occurs in glutamatergic synapse; occurs in neocortex) PMID:24739570
- Ank3 (ankyrin 3, epithelial): acts upstream of or within, IMP PMID:15479642 | involved in, IBA
- Apbb1 (amyloid beta precursor protein binding family B member 1): involved in, IDA (occurs in neuromuscular junction) PMID:27734846; IDA (occurs in Schaffer collateral - CA1 synapse) PMID:27734846; IDA (occurs in glutamatergic synapse; occurs in hippocampal formation) PMID:27734846; IMP (occurs in neuromuscular junction) PMID:27734846; 2 more
- Atp2b2 (ATPase, Ca++ transporting, plasma membrane 2): acts upstream of or within, IMP (occurs in cerebellum molecular layer) PMID:7683393
- C1qa (complement component 1, q subcomponent, alpha polypeptide): involved in, IGI with ComplexPortal:CPX-1180 (occurs in hippocampal formation) PMID:27033548
- Caprin1 (cell cycle associated protein 1): acts upstream of or within, IMP PMID:20861386
- Caps2 (calcyphosphine 2): acts upstream of or within, IMP (occurs in Purkinje cell) PMID:19238500
- Cbln1 (cerebellin 1 precursor protein): involved in, IMP PMID:29691328
- Cbln2 (cerebellin 2 precursor protein): involved in, IMP PMID:29691328
- Cd2ap (CD2-associated protein): involved in, IDA (occurs in neuromuscular junction) PMID:31412248; IEP (occurs in neuromuscular junction) PMID:31412248; IMP (occurs in neuromuscular junction) PMID:31412248
- Chrd (chordin): involved in, IMP PMID:17634368
- Chrna7 (cholinergic receptor, nicotinic, alpha polypeptide 7): involved in, IGI with UniProtKB:P05067 (occurs in frontal cortex; happens during late adult stage; has input App; occurs in hippocampal formation; happens during late adult stage) PMID:19587288
- Cntnap3 (contactin associated protein-like 3): acts upstream of or within, IMP PMID:31150793
- Ctnnb1 (catenin beta 1): acts upstream of or within, IMP PMID:14622577
- Dact1 (dishevelled-binding antagonist of beta-catenin 1): acts upstream of or within, IMP PMID:20335472
- Dipk1c (divergent protein kinase domain 1C): acts upstream of or within, IMP PMID:35858575
- Drp2 (dystrophin related protein 2): involved in, IBA; ISO; IEA
- Dvl1 (dishevelled segment polarity protein 1): acts upstream of or within, IGI with Wnt7a (occurs in cerebellum) PMID:16818724; IMP (occurs in cerebellum) PMID:16818724
- Elfn1 (leucine rich repeat and fibronectin type III, extracellular 1): involved in, IMP PMID:23042292
- Flna (filamin, alpha): involved in, IDA PMID:26972007; IMP PMID:26972007
- Get1 (guided entry of tail-anchored proteins factor 1): acts upstream of or within, IMP PMID:27458190
- Grm5 (glutamate receptor, metabotropic 5): involved in, IGI with App, Psen1 (occurs in dentate gyrus of hippocampal formation) PMID:24012003
- Gsg1l (GSG1-like): acts upstream of or within, IMP (occurs in thalamus) PMID:32697982
- Klk8 (kallikrein related-peptidase 8): acts upstream of or within, IMP PMID:16537644
- L1cam (L1 cell adhesion molecule): involved in, ISS; IBA; ISO
- Lamb2 (laminin, beta 2): acts upstream of or within, IMP (occurs in cerebellum) PMID:17189701; IMP (occurs in hippocampus) PMID:17189701
- Large1 (LARGE xylosyl- and glucuronyltransferase 1): acts upstream of or within, IMP PMID:16111892
- Lmx1a (LIM homeobox transcription factor 1 alpha): involved in, IGI with Lmx1b (occurs in presynapse; occurs in midbrain dopaminergic neuron) PMID:25915474
- Lmx1b (LIM homeobox transcription factor 1 beta): involved in, IGI with Lmx1a (occurs in presynapse; occurs in midbrain dopaminergic neuron) PMID:25915474
- Lrp4 (low density lipoprotein receptor-related protein 4): involved in, ISS; IBA; ISO; IEA
- Lrrc4 (leucine rich repeat containing 4): acts upstream of or within, IDA PMID:16980967
- Lrrtm1 (leucine rich repeat transmembrane neuronal 1): acts upstream of or within, IMP (occurs in hippocampus CA1) PMID:19285470; IGI with Nlgn1 (occurs in hippocampus) PMID:21788371; IGI with Lrrtm2 (occurs in hippocampus) PMID:21788371; IGI with Nlgn3 (occurs in hippocampus) PMID:21788371; 2 more
- Lrrtm2 (leucine rich repeat transmembrane neuronal 2): acts upstream of or within, IGI with Nlgn1 (occurs in hippocampus) PMID:21788371; IGI with Lrrtm1 (occurs in hippocampus) PMID:21788371; IGI with Nlgn3 (occurs in hippocampus) PMID:21788371; ISO
- Lrrtm4 (leucine rich repeat transmembrane neuronal 4): acts upstream of or within, ISO
- Myo5a (myosin VA): acts upstream of or within, IMP PMID:15316067
- Nbea (neurobeachin): involved in, IDA (occurs in glutamatergic synapse; occurs in hippocampal formation) PMID:22109531; IMP (occurs in glutamatergic synapse; occurs in hippocampal formation) PMID:22109531; IBA
- Nfasc (neurofascin): acts upstream of or within, IMP PMID:15479642
- Nlgn1 (neuroligin 1): acts upstream of or within, IGI with Lrrtm1 PMID:21788371; IGI with Lrrtm2 PMID:21788371; IGI with Nlgn3 PMID:21788371; ISO PMID:15681343
- Nlgn2 (neuroligin 2): acts upstream of or within, ISO; ISO PMID:15681343 | involved in, ISS
- Nlgn3 (neuroligin 3): acts upstream of or within, IGI with Nlgn1 PMID:21788371; IGI with Lrrtm1 PMID:21788371; IGI with Lrrtm2 PMID:21788371; ISO PMID:15681343 | involved in, ISO
- Nptn (neuroplastin): acts upstream of or within, IMP (occurs in CA1 pyramidal cell layer) PMID:24554721; IMP (occurs in CA2 pyramidal cell layer) PMID:24554721
- Pcdhgc3 (protocadherin gamma subfamily C, 3): acts upstream of or within, IGI with Pcdhgc4 (occurs in spinal cord) PMID:22884324; IGI with Pcdhgc5 (occurs in spinal cord) PMID:22884324
- Pcdhgc4 (protocadherin gamma subfamily C, 4): acts upstream of or within, IGI with Pcdhgc3 (occurs in spinal cord) PMID:22884324; IGI with Pcdhgc5 (occurs in spinal cord) PMID:22884324
- Pcdhgc5 (protocadherin gamma subfamily C, 5): acts upstream of or within, IGI with Pcdhgc3 (occurs in spinal cord) PMID:22884324; IGI with Pcdhgc5 (occurs in spinal cord) PMID:22884324
- Pin1 (peptidyl-prolyl cis/trans isomerase, NIMA-interacting 1): involved in, IMP PMID:22645310
- Prrt1 (proline-rich transmembrane protein 1): acts upstream of or within, IMP (occurs in excitatory synapse) PMID:29490264 | involved in, IBA
- Psen1 (presenilin 1): involved in, IEA; ISO
- Ptprs (protein tyrosine phosphatase receptor type S): involved in, IDA (occurs in Schaffer collateral - CA1 synapse) PMID:22519304; IMP (occurs in Schaffer collateral - CA1 synapse) PMID:22519304; IEA
- Rab39b (RAB39B, member RAS oncogene family): involved in, IMP PMID:20159109
- Sema3e (sema domain, immunoglobulin domain (Ig), short basic domain, secreted, (semaphorin) 3E): involved in, IMP PMID:22179111
- Slc1a1 (solute carrier family 1 (neuronal/epithelial high affinity glutamate transporter, system Xag), member 1): involved in, IMP (occurs in blood) PMID:28886095
- Slc6a1 (solute carrier family 6 (neurotransmitter transporter, GABA), member 1): acts upstream of, IMP (occurs in forebrain) PMID:11742587
- Slc8a2 (solute carrier family 8 (sodium/calcium exchanger), member 2): acts upstream of or within, IMP (occurs in CA1 field of hippocampus) PMID:29274751
- Slc8a3 (solute carrier family 8 (sodium/calcium exchanger), member 3): acts upstream of or within, IMP (occurs in CA1 field of hippocampus) PMID:29274751
- Slc9a6 (solute carrier family 9 (sodium/hydrogen exchanger), member 6): acts upstream of or within, IMP PMID:24035762
- Snca (synuclein, alpha): acts upstream of or within, IGI with Sncg (occurs in hippocampus CA3) PMID:20974939; IGI with Sncb (occurs in hippocampus CA3) PMID:20974939 | involved in, IBA
- Sncb (synuclein, beta): acts upstream of or within, IGI with Snca (occurs in hippocampus CA3) PMID:20974939; IGI with Sncg (occurs in hippocampus CA3) PMID:20974939 | involved in, IBA
- Sncg (synuclein, gamma): acts upstream of or within, IGI with Snca (occurs in hippocampus CA3) PMID:20974939; IGI with Sncb (occurs in hippocampus CA3) PMID:20974939 | involved in, IBA
- Syn1 (synapsin I): involved in, IBA; ISO; IEA
- Tnr (tenascin R): acts upstream of or within, IMP (occurs in cerebral cortex) PMID:16262627; IMP (occurs in hippocampus CA1) PMID:16262627
- Tsc1 (TSC complex subunit 1): acts upstream of or within, IMP PMID:16286931
- Tuba1a (tubulin, alpha 1A): involved in, IMP PMID:32184299
- Wnt7a (WNT family member 7A): acts upstream of or within, IGI with Dvl1 (occurs in cerebellum) PMID:16818724; IMP (occurs in cerebellum) PMID:16818724
- Wnt7b (WNT family member 7B): acts upstream of or within, IGI with Wnt7a (occurs in cerebellum) PMID:16818724

Genes annotated directly: involved in, IBA (11):
- Cntn5 (contactin 5)
- Cntn6 (contactin 6)
- Hmcn2 (hemicentin 2)
- Palld (palladin, cytoskeletal associated protein)
- Ppfia2 (protein tyrosine phosphatase, receptor type, f polypeptide (PTPRF), interacting protein (liprin), alpha 2)
- Ppfia3 (protein tyrosine phosphatase, receptor type, f polypeptide (PTPRF), interacting protein (liprin), alpha 3)
- Ppfia4 (protein tyrosine phosphatase, receptor type, f polypeptide (PTPRF), interacting protein (liprin), alpha 4)
- Shank1 (SH3 and multiple ankyrin repeat domains 1)
- Shank3 (SH3 and multiple ankyrin repeat domains 3)
- Syn2 (synapsin II)
- Syn3 (synapsin III)

Genes annotated directly: involved in, IEA (4):
- Epha3 (Eph receptor A3)
- Epha4 (Eph receptor A4)
- Gphn (gephyrin)
- Shank2 (SH3 and multiple ankyrin repeat domains 2)

Genes annotated directly: involved in, ISO (5):
App Bsn Ctnnd2 Mapt Pclo
